microRNA set: GUAAACA
Species: Gallus gallus
Database: miEAA, miRBase Seed family mature

microRNAs (5):
gga-miR-30c-5p, gga-miR-30e-5p, gga-miR-30d, gga-miR-30b-5p, gga-miR-30a-5p
